# negative regulation of spontaneous neurotransmitter secretion

Organism: Homo sapiens
Source: miEAA, miRPathDB GO Biological process mature

microRNAs (1):
hsa-miR-181a-5p
